GO term: indole-3-glycerol-phosphate synthase activity
Species: Candida tropicalis MYA-3404
Database: Gene Ontology annotations
Description: Catalysis of the reaction: 1-(2-carboxyphenylamino)-1-deoxy-D-ribulose 5-phosphate = 1-(indol-3-yl)glycerol 3-phosphate + CO2 + H2O.
Identifier: GO:0004425
Parent terms: is a carboxy-lyase activity
Aspect: molecular function
Evidence codes: IEA electronic annotation

Genes annotated directly (1):
- TRP3 (bifunctional anthranilate synthase/indole-3-glycerol-phosphate synthase): enables, IEA
